Elevated expression in Megakaryocytes (cell type)
Homo sapiens, Human Protein Atlas

Genes (517):
- PTGS1: (cell type enhanced, 284.4 nCPM)
- ENSG00000288796: (group enriched, 1112.7 nCPM)
- NINJ2: (cell type enhanced, 123.6 nCPM)
- ADPRH: (cell type enhanced, 37.1 nCPM)
- MPP1: (cell type enhanced, 463.6 nCPM)
- RAB8A: (cell type enhanced, 364.7 nCPM)
- MPL: (cell type enhanced, 30.9 nCPM)
- LZIC: (cell type enhanced, 204.0 nCPM)
- CCDC85B (coiled-coil domain containing 85B): (cell type enhanced, 358.5 nCPM)
- MTMR12: (cell type enhanced, 210.2 nCPM)
- C12orf75: (cell type enhanced, 1224.0 nCPM)
- HINT2: (cell type enhanced, 24.7 nCPM)
- ITGB1BP2: (cell type enhanced, 6.2 nCPM)
- GSTM5: (cell type enhanced, 55.6 nCPM)
- CLIC1: (cell type enhanced, 179.3 nCPM)
- THOC7: (cell type enhanced, 327.6 nCPM)
- TESC: (cell type enhanced, 228.7 nCPM)
- DBNL: (cell type enhanced, 315.3 nCPM)
- IRF5: (cell type enhanced, 24.7 nCPM)
- LTC4S: (cell type enhanced, 61.8 nCPM)
- BBLN (bublin coiled coil protein): (cell type enhanced, 574.9 nCPM)
- DGKD: (cell type enhanced, 160.7 nCPM)
- PDLIM1: (cell type enhanced, 2083.2 nCPM)
- PFN1: (cell type enhanced, 4642.4 nCPM)
- LYL1: (cell type enhanced, 500.7 nCPM)
- MYCBP: (cell type enhanced, 24.7 nCPM)
- RASGRP2: (group enriched, 636.7 nCPM)
- MTLN: (cell type enhanced, 210.2 nCPM)
- NKIRAS2: (cell type enhanced, 80.4 nCPM)
- LPAR4: (cell type enhanced, 6.2 nCPM)
- CCDC9B: (cell type enhanced, 37.1 nCPM)
- TBC1D10C: (cell type enhanced, 43.3 nCPM)
- SLC27A4: (cell type enhanced, 234.9 nCPM)
- ICAM2: (cell type enhanced, 111.3 nCPM)
- CMAS: (cell type enhanced, 525.4 nCPM)
- CORO1A: (cell type enhanced, 265.8 nCPM)
- ENSG00000259784: (cell type enhanced, 12.4 nCPM)
- DAPP1: (cell type enhanced, 253.4 nCPM)
- CXCL5: (cell type enhanced, 37.1 nCPM)
- USB1: (cell type enhanced, 61.8 nCPM)
- FUNDC1: (cell type enhanced, 111.3 nCPM)
- GRK6: (cell type enhanced, 98.9 nCPM)
- ABHD11: (cell type enhanced, 166.9 nCPM)
- ARHGAP18: (cell type enhanced, 544.0 nCPM)
- CKAP2L: (cell type enhanced, 61.8 nCPM)
- SALL2: (cell type enhanced, 24.7 nCPM)
- SLC35A3: (cell type enhanced, 12.4 nCPM)
- MRPL53: (cell type enhanced, 18.5 nCPM)
- KYAT1: (cell type enhanced, 6.2 nCPM)
- ARPC4: (cell type enhanced, 43.3 nCPM)
- PTGER1: (cell type enhanced, 12.4 nCPM)
- YIF1B: (cell type enhanced, 148.4 nCPM)
- FAM110A: (cell type enhanced, 86.5 nCPM)
- VASP: (cell type enhanced, 1112.7 nCPM)
- GTF2E1: (cell type enhanced, 30.9 nCPM)
- C11orf98: (cell type enhanced, 12.4 nCPM)
- UBASH3B: (cell type enhanced, 247.3 nCPM)
- NME4: (cell type enhanced, 259.6 nCPM)
- S100A4: (cell type enhanced, 2874.5 nCPM)
- ARPC3 (actin related protein 2/3 complex subunit 3): (cell type enhanced, 574.9 nCPM)
- PECAM1: (cell type enhanced, 160.7 nCPM)
- INF2: (cell type enhanced, 111.3 nCPM)
- ZYX: (cell type enhanced, 37.1 nCPM)
- RBM3: (cell type enhanced, 840.7 nCPM)
- POLR1H: (cell type enhanced, 92.7 nCPM)
- EIF1AD: (cell type enhanced, 49.5 nCPM)
- LRRC8D: (cell type enhanced, 55.6 nCPM)
- FBXW9: (cell type enhanced, 123.6 nCPM)
- C4orf33 (chromosome 4 open reading frame 33): (cell type enhanced, 86.5 nCPM)
- SPIN2A: (cell type enhanced, 12.4 nCPM)
- TRMT1: (cell type enhanced, 173.1 nCPM)
- ASF1A: (cell type enhanced, 92.7 nCPM)
- TOMM40L: (cell type enhanced, 30.9 nCPM)
- PDCD10 (programmed cell death 10): (cell type enhanced, 414.2 nCPM)
- DHRS4: (cell type enhanced, 24.7 nCPM)
- DYNLT5: (cell type enhanced, 68.0 nCPM)
- PLXNB3: (cell type enhanced, 6.2 nCPM)
- CLEC1B: (group enriched, 432.7 nCPM)
- SDHAF3: (cell type enhanced, 160.7 nCPM)
- WNT11: (cell type enhanced, 12.4 nCPM)
- DUSP19: (cell type enhanced, 24.7 nCPM)
- POC1A: (cell type enhanced, 37.1 nCPM)
- WASH6P: (cell type enhanced, 24.7 nCPM)
- PSRC1: (cell type enhanced, 24.7 nCPM)
- TAF10: (cell type enhanced, 204.0 nCPM)
- CTSW: (cell type enhanced, 191.6 nCPM)
- SNX20: (cell type enhanced, 18.5 nCPM)
- KCTD5: (cell type enhanced, 68.0 nCPM)
- KCNE3: (cell type enhanced, 98.9 nCPM)
- TADA3: (cell type enhanced, 222.5 nCPM)
- OR2AJ1: (cell type enhanced, 6.2 nCPM)
- ALOX12: (group enriched, 265.8 nCPM)
- EVA1B: (cell type enhanced, 136.0 nCPM)
- UNC13D: (cell type enhanced, 86.5 nCPM)
- RSU1: (cell type enhanced, 995.2 nCPM)
- SAXO6: (cell type enhanced, 98.9 nCPM)
- LBX2: (cell type enhanced, 12.4 nCPM)
- DLX1: (group enriched, 6.2 nCPM)
- RRP36: (cell type enhanced, 117.5 nCPM)
- UBL4A: (group enriched, 210.2 nCPM)
- RAP1B: (cell type enhanced, 3937.7 nCPM)
- CDKN2C: (cell type enhanced, 49.5 nCPM)
- CENPW: (cell type enhanced, 111.3 nCPM)
- F13A1: (group enriched, 1242.5 nCPM)
- GP5: (group enriched, 18.5 nCPM)
- APOBEC3G: (cell type enhanced, 43.3 nCPM)
- C18orf54: (cell type enhanced, 24.7 nCPM)
- NFE2: (cell type enhanced, 210.2 nCPM)
- BTBD6: (cell type enhanced, 204.0 nCPM)
- P2RX1: (cell type enhanced, 111.3 nCPM)
- FNTB: (cell type enhanced, 43.3 nCPM)
- GPX1: (cell type enhanced, 68.0 nCPM)
- GP1BA: (group enriched, 185.4 nCPM)
- CAMK1: (cell type enhanced, 333.8 nCPM)
- STX11 (syntaxin 11): (cell type enhanced, 265.8 nCPM)
- ZNF467: (cell type enhanced, 37.1 nCPM)
- CARD19: (cell type enhanced, 315.3 nCPM)
- PF4V1 (platelet factor 4 variant 1): (group enriched, 544.0 nCPM)
- BTK: (cell type enhanced, 309.1 nCPM)
- YBX1: (cell type enhanced, 2528.3 nCPM)
- MYLK: (cell type enhanced, 537.8 nCPM)
- LMO2: (cell type enhanced, 142.2 nCPM)
- CXCL11: (cell type enhanced, 18.5 nCPM)
- MPIG6B (megakaryocyte and platelet inhibitory receptor G6b): (group enriched, 18.5 nCPM)
- STXBP2: (cell type enhanced, 253.4 nCPM)
- RPUSD3: (cell type enhanced, 80.4 nCPM)
- TSPAN18: (cell type enhanced, 55.6 nCPM)
- XK: (cell type enhanced, 43.3 nCPM)
- GPX7: (cell type enhanced, 55.6 nCPM)
- PRR7: (cell type enhanced, 123.6 nCPM)
- PF4: (group enriched, 939.6 nCPM)
- LAGE3: (cell type enhanced, 148.4 nCPM)
- ATG4D: (cell type enhanced, 136.0 nCPM)
- TMSB15A: (cell type enhanced, 74.2 nCPM)
- LIMS1: (cell type enhanced, 3795.5 nCPM)
- ARPC4-TTLL3 (ARPC4-TTLL3 readthrough): (cell type enhanced, 24.7 nCPM)
- GAGE10 (G antigen 10): (cell type enhanced, 6.2 nCPM)
- HBQ1: (cell type enhanced, 80.4 nCPM)
- GNG8: (group enriched, 92.7 nCPM)
- ST6GALNAC4 (ST6 N-acetylgalactosaminide alpha-2,6-sialyltransferase 4): (cell type enhanced, 74.2 nCPM)
- TPM3: (cell type enhanced, 1446.5 nCPM)
- SH3BGRL3: (cell type enhanced, 6058.0 nCPM)
- NEXN (nexilin F-actin binding protein): (cell type enhanced, 506.9 nCPM)
- MAPK12: (cell type enhanced, 18.5 nCPM)
- PPIF: (cell type enhanced, 772.7 nCPM)
- ZFPM1: (cell type enhanced, 111.3 nCPM)
- SUMO3: (cell type enhanced, 426.5 nCPM)
- SLC35D3: (group enriched, 49.5 nCPM)
- HACD4: (cell type enhanced, 173.1 nCPM)
- SUSD3 (sushi domain containing 3): (cell type enhanced, 117.5 nCPM)
- NIPSNAP3A: (cell type enhanced, 136.0 nCPM)
- HMGN1: (cell type enhanced, 2039.9 nCPM)
- ILK: (cell type enhanced, 834.5 nCPM)
- MSN: (cell type enhanced, 544.0 nCPM)
- LAMP5: (cell type enhanced, 30.9 nCPM)
- CALM3: (cell type enhanced, 809.8 nCPM)
- PPP2CA: (cell type enhanced, 6.2 nCPM)
- ZNF284: (cell type enhanced, 6.2 nCPM)
- NEIL3: (cell type enhanced, 12.4 nCPM)
- RAB32: (cell type enhanced, 463.6 nCPM)
- MIF4GD: (cell type enhanced, 136.0 nCPM)
- PGM2: (cell type enhanced, 173.1 nCPM)
- FAM131B: (cell type enhanced, 6.2 nCPM)
- EXOC3L4: (cell type enhanced, 61.8 nCPM)
- SNAPIN: (cell type enhanced, 111.3 nCPM)
- PRKAR2B: (cell type enhanced, 1075.6 nCPM)
- VBP1: (cell type enhanced, 222.5 nCPM)
- HMGB1P1: (group enriched, 61.8 nCPM)
- CSK: (cell type enhanced, 98.9 nCPM)
- DMTN: (group enriched, 253.4 nCPM)
- TGFB1: (cell type enhanced, 822.2 nCPM)
- DPPA4: (cell type enhanced, 37.1 nCPM)
- PLEK: (group enriched, 6979.0 nCPM)
- TOMM5: (cell type enhanced, 61.8 nCPM)
- CMTM5 (CKLF like MARVEL transmembrane domain containing 5): (group enriched, 1570.1 nCPM)
- FXN: (cell type enhanced, 6.2 nCPM)
- SNCA: (cell type enhanced, 1366.1 nCPM)
- MAZ: (cell type enhanced, 18.5 nCPM)
- LSM1 (LSM1 homolog, mRNA degradation associated): (cell type enhanced, 173.1 nCPM)
- C16orf54: (cell type enhanced, 30.9 nCPM)
- CHADL: (cell type enhanced, 30.9 nCPM)
- CASP6: (cell type enhanced, 111.3 nCPM)
- MRPS10: (cell type enhanced, 166.9 nCPM)
- CAVIN2: (group enriched, 1873.0 nCPM)
- PIMREG: (cell type enhanced, 6.2 nCPM)
- GSTO1: (cell type enhanced, 1483.6 nCPM)
- DOK1: (cell type enhanced, 148.4 nCPM)
- UQCRHL: (cell type enhanced, 18.5 nCPM)
- SRXN1 (sulfiredoxin 1): (cell type enhanced, 6.2 nCPM)
- FHOD1: (cell type enhanced, 74.2 nCPM)
- CEACAM21: (cell type enhanced, 12.4 nCPM)
- TCEAL9 (transcription elongation factor A like 9): (cell type enhanced, 562.5 nCPM)
- HPDL (4-hydroxyphenylpyruvate dioxygenase like): (cell type enhanced, 12.4 nCPM)
- TSPAN32: (cell type enhanced, 43.3 nCPM)
- EXO1: (cell type enhanced, 18.5 nCPM)
- OR2T8: (cell type enhanced, 12.4 nCPM)
- HCST: (cell type enhanced, 302.9 nCPM)
- CCNA2: (cell type enhanced, 37.1 nCPM)
- SLC25A15: (cell type enhanced, 55.6 nCPM)
- PRTFDC1: (cell type enhanced, 98.9 nCPM)
- RENBP: (cell type enhanced, 49.5 nCPM)
- TUBA4A: (cell type enhanced, 982.9 nCPM)
- SAMD14: (cell type enhanced, 234.9 nCPM)
- GPR3: (cell type enhanced, 6.2 nCPM)
- CKLF: (cell type enhanced, 210.2 nCPM)
- AKAP19: (cell type enhanced, 537.8 nCPM)
- TMEM276: (cell type enhanced, 6.2 nCPM)
- NAA38: (cell type enhanced, 3078.4 nCPM)
- IRAK1: (cell type enhanced, 86.5 nCPM)
- MFNG: (cell type enhanced, 173.1 nCPM)
- MYCT1: (group enriched, 43.3 nCPM)
- JAK3: (cell type enhanced, 105.1 nCPM)
- ZFP92 (ZFP92 zinc finger protein): (cell type enhanced, 6.2 nCPM)
- RBM38: (cell type enhanced, 234.9 nCPM)
- HDDC3: (cell type enhanced, 74.2 nCPM)
- MARCHF2: (group enriched, 506.9 nCPM)
- SLA2: (cell type enhanced, 166.9 nCPM)
- MRPL17: (cell type enhanced, 148.4 nCPM)
- ASB16: (cell type enhanced, 12.4 nCPM)
- PARVB: (cell type enhanced, 1193.1 nCPM)
- MEN1: (cell type enhanced, 37.1 nCPM)
- PIP4P2: (cell type enhanced, 154.5 nCPM)
- FASTKD5: (group enriched, 12.4 nCPM)
- MZT1: (cell type enhanced, 98.9 nCPM)
- CPNE2: (cell type enhanced, 105.1 nCPM)
- SEMA7A: (cell type enhanced, 6.2 nCPM)
- PRXL2B: (cell type enhanced, 6.2 nCPM)
- FXYD5: (cell type enhanced, 259.6 nCPM)
- CDK2AP2: (cell type enhanced, 278.2 nCPM)
- ACTB: (cell type enhanced, 22056.0 nCPM)
- RAB37: (cell type enhanced, 136.0 nCPM)
- PPBP (pro-platelet basic protein): (group enriched, 49.5 nCPM)
- C22orf39: (cell type enhanced, 74.2 nCPM)
- RLN2: (cell type enhanced, 12.4 nCPM)
- WAS: (cell type enhanced, 86.5 nCPM)
- ATP5F1E: (cell type enhanced, 4753.7 nCPM)
- BOLA2-SMG1P6: (cell type enhanced, 12.4 nCPM)
- FIP1L1: (cell type enhanced, 68.0 nCPM)
- C3orf80: (cell type enhanced, 30.9 nCPM)
- ARHGAP45: (cell type enhanced, 105.1 nCPM)
- OAZ1: (cell type enhanced, 1607.2 nCPM)
- SDHAF2: (cell type enriched, 12.4 nCPM)
- TLN1: (group enriched, 2812.6 nCPM)
- PDGFB (platelet derived growth factor subunit B): (cell type enhanced, 136.0 nCPM)
- HTRA2: (cell type enhanced, 111.3 nCPM)
- PRUNE1: (cell type enhanced, 74.2 nCPM)
- HTR2A: (cell type enhanced, 24.7 nCPM)
- CACYBP: (cell type enhanced, 321.4 nCPM)
- MTPN: (cell type enhanced, 754.2 nCPM)
- RGS10: (cell type enhanced, 1551.6 nCPM)
- PPCS: (cell type enhanced, 346.2 nCPM)
- EXOC3L2: (cell type enhanced, 80.4 nCPM)
- BEX4: (cell type enhanced, 426.5 nCPM)
- ARMCX6: (cell type enhanced, 18.5 nCPM)
- RGS18 (regulator of G protein signaling 18): (group enriched, 2577.7 nCPM)
- NDUFAF3: (cell type enhanced, 816.0 nCPM)
- TAL1: (cell type enhanced, 142.2 nCPM)
- PEX19: (cell type enhanced, 6.2 nCPM)
- TOE1: (cell type enhanced, 49.5 nCPM)
- WFDC1: (cell type enhanced, 173.1 nCPM)
- UBASH3A: (cell type enhanced, 18.5 nCPM)
- ANXA3: (cell type enhanced, 463.6 nCPM)
- ISCA1: (cell type enhanced, 408.0 nCPM)
- HMGN4: (cell type enhanced, 142.2 nCPM)
- GTF3A: (cell type enhanced, 377.1 nCPM)
- CDKN2D: (cell type enhanced, 2262.5 nCPM)
- KIF2A: (group enriched, 457.4 nCPM)
- ARF3: (cell type enhanced, 18.5 nCPM)
- EIF5A: (cell type enhanced, 61.8 nCPM)
- PPP3R1: (cell type enhanced, 24.7 nCPM)
- CBFA2T3: (cell type enhanced, 61.8 nCPM)
- ZNF385A: (cell type enhanced, 111.3 nCPM)
- MYL9: (cell type enhanced, 1699.9 nCPM)
- LAMTOR1 (late endosomal/lysosomal adaptor, MAPK and MTOR activator 1): (cell type enhanced, 1199.2 nCPM)
- HDHD2: (cell type enhanced, 92.7 nCPM)
- ZSWIM1: (cell type enhanced, 12.4 nCPM)
- TMEM40: (cell type enhanced, 364.7 nCPM)
- EMD: (cell type enhanced, 272.0 nCPM)
- C7orf25: (group enriched, 6.2 nCPM)
- NAP1L3: (cell type enhanced, 24.7 nCPM)
- PTMS: (cell type enhanced, 605.8 nCPM)
- DIPK1B: (cell type enhanced, 74.2 nCPM)
- PTGES3L: (cell type enhanced, 6.2 nCPM)
- ANKLE1: (cell type enhanced, 12.4 nCPM)
- RALB: (cell type enhanced, 358.5 nCPM)
- MYL12A: (cell type enhanced, 3659.5 nCPM)
- DCLRE1A (DNA cross-link repair 1A): (group enriched, 80.4 nCPM)
- RRAS (RAS related): (cell type enhanced, 136.0 nCPM)
- TRAPPC2B: (cell type enhanced, 6.2 nCPM)
- PSMB8: (cell type enhanced, 80.4 nCPM)
- PPIA: (cell type enhanced, 1360.0 nCPM)
- ZNF257: (cell type enhanced, 55.6 nCPM)
- ALYREF: (cell type enhanced, 98.9 nCPM)
- TALDO1: (cell type enhanced, 1013.8 nCPM)
- SMIM1: (cell type enhanced, 537.8 nCPM)
- INKA1: (cell type enhanced, 148.4 nCPM)
- C11orf21: (cell type enhanced, 74.2 nCPM)
- CHCHD7: (cell type enhanced, 160.7 nCPM)
- RGS19: (cell type enhanced, 111.3 nCPM)
- ZNF517: (cell type enhanced, 12.4 nCPM)
- PRXL2C (peroxiredoxin like 2C): (cell type enhanced, 105.1 nCPM)
- H2BC12: (cell type enhanced, 24.7 nCPM)
- HEMGN: (cell type enhanced, 463.6 nCPM)
- H3-3A: (cell type enhanced, 500.7 nCPM)
- CDT1: (cell type enhanced, 30.9 nCPM)
- VDAC3: (cell type enhanced, 463.6 nCPM)
- RASA3: (cell type enhanced, 24.7 nCPM)
- CDK2AP1: (cell type enhanced, 568.7 nCPM)
- TACC3: (cell type enhanced, 197.8 nCPM)
- H4C11: (cell type enhanced, 6.2 nCPM)
- MARCHF4: (cell type enhanced, 43.3 nCPM)
- BIRC5: (cell type enhanced, 92.7 nCPM)
- ENSG00000258674: (group enriched, 6.2 nCPM)
- RBPMS2: (cell type enhanced, 420.4 nCPM)
- ZGLP1 (zinc finger GATA like protein 1): (cell type enhanced, 49.5 nCPM)
- PTH2: (cell type enhanced, 6.2 nCPM)
- NUDT1: (cell type enhanced, 340.0 nCPM)
- IGSF10: (cell type enhanced, 117.5 nCPM)
- CCDC28B: (cell type enhanced, 309.1 nCPM)
- MAGIX: (cell type enhanced, 43.3 nCPM)
- RAB33A: (cell type enhanced, 86.5 nCPM)
- TNFRSF4: (cell type enhanced, 18.5 nCPM)
- RECQL: (cell type enhanced, 148.4 nCPM)
- TBXA2R: (cell type enhanced, 92.7 nCPM)
- LGALSL: (cell type enhanced, 630.5 nCPM)
- TUBB: (cell type enhanced, 24.7 nCPM)
- ATP5MF (ATP synthase membrane subunit f): (cell type enhanced, 846.9 nCPM)
- PTP4A3: (cell type enhanced, 6.2 nCPM)
- PLCB2: (cell type enhanced, 49.5 nCPM)
- BAK1: (cell type enhanced, 61.8 nCPM)
- DR1: (cell type enhanced, 185.4 nCPM)
- SRC: (cell type enhanced, 173.1 nCPM)
- MSANTD7: (group enriched, 6.2 nCPM)
- ATOSB: (cell type enhanced, 111.3 nCPM)
- RNASEH2A: (cell type enhanced, 12.4 nCPM)
- SMIM10: (cell type enhanced, 49.5 nCPM)
- ENSG00000290318: (cell type enhanced, 6.2 nCPM)
- BPIFB3: (cell type enhanced, 6.2 nCPM)
- STUM: (cell type enhanced, 37.1 nCPM)
- PPP1R3D (protein phosphatase 1 regulatory subunit 3D): (cell type enhanced, 37.1 nCPM)
- POLR3K: (cell type enhanced, 74.2 nCPM)
- TAGLN2: (cell type enhanced, 2330.5 nCPM)
- SMN1: (cell type enhanced, 12.4 nCPM)
- PNP: (cell type enhanced, 210.2 nCPM)
- ANP32B: (cell type enhanced, 902.5 nCPM)
- LIMK1 (LIM domain kinase 1): (cell type enhanced, 49.5 nCPM)
- ARHGDIB: (cell type enhanced, 1335.2 nCPM)
- TYMS: (cell type enhanced, 117.5 nCPM)
- FCER1G: (cell type enhanced, 1316.7 nCPM)
- GATA1: (cell type enhanced, 315.3 nCPM)
- RBX1: (cell type enhanced, 890.2 nCPM)
- SPDYC: (cell type enhanced, 6.2 nCPM)
- CLEC2L: (cell type enhanced, 24.7 nCPM)
- RHOF: (cell type enhanced, 358.5 nCPM)
- RNPEPL1: (cell type enhanced, 160.7 nCPM)
- NMI: (cell type enhanced, 160.7 nCPM)
- PLEKHO1: (cell type enhanced, 197.8 nCPM)
- R3HDM4: (cell type enhanced, 142.2 nCPM)
- RWDD3: (cell type enhanced, 12.4 nCPM)
- TXNL4A (thioredoxin like 4A): (cell type enhanced, 327.6 nCPM)
- LST1: (cell type enhanced, 105.1 nCPM)
- TREML2: (cell type enhanced, 18.5 nCPM)
- DYNLRB1: (cell type enhanced, 204.0 nCPM)
- FRAT1: (cell type enhanced, 30.9 nCPM)
- EAF2: (cell type enhanced, 185.4 nCPM)
- FLNA: (cell type enhanced, 519.3 nCPM)
- FYB1: (cell type enhanced, 636.7 nCPM)
- FKBP1A: (cell type enhanced, 30.9 nCPM)
- RAC2: (cell type enhanced, 321.4 nCPM)
- MAPRE1: (cell type enhanced, 278.2 nCPM)
- SPSB4: (cell type enhanced, 55.6 nCPM)
- LOC122539214 (Zinc finger protein LOC122539214): (cell type enhanced, 6.2 nCPM)
- ICAM4: (cell type enhanced, 30.9 nCPM)
- RAB6B: (cell type enhanced, 160.7 nCPM)
- MLC1: (cell type enhanced, 30.9 nCPM)
- EHD3: (cell type enhanced, 105.1 nCPM)
- CRTC2: (cell type enhanced, 43.3 nCPM)
- SPX: (cell type enhanced, 531.6 nCPM)
- MATR3: (cell type enhanced, 12.4 nCPM)
- ARPC1B: (cell type enhanced, 1755.6 nCPM)
- NAA60: (cell type enhanced, 18.5 nCPM)
- LRRC57: (cell type enhanced, 6.2 nCPM)
- ORAI3: (cell type enhanced, 6.2 nCPM)
- YWHAE: (cell type enhanced, 191.6 nCPM)
- ENSG00000255730: (cell type enhanced, 12.4 nCPM)
- ACTR3: (cell type enhanced, 1193.1 nCPM)
- UQCC2 (ubiquinol-cytochrome c reductase complex assembly factor 2): (cell type enhanced, 364.7 nCPM)
- P2RY1: (cell type enhanced, 49.5 nCPM)
- GNB5: (cell type enhanced, 241.1 nCPM)
- GRAP: (cell type enhanced, 6.2 nCPM)
- HDGF: (cell type enhanced, 408.0 nCPM)
- PDLIM7: (cell type enhanced, 321.4 nCPM)
- UQCRH: (cell type enhanced, 2509.7 nCPM)
- CMTM6: (cell type enhanced, 488.3 nCPM)
- TTK: (cell type enhanced, 661.4 nCPM)
- AKR7A2: (cell type enhanced, 253.4 nCPM)
- CHML: (cell type enhanced, 12.4 nCPM)
- DENND6B: (cell type enhanced, 191.6 nCPM)
- RCOR2: (cell type enhanced, 6.2 nCPM)
- NDUFS5: (cell type enhanced, 1446.5 nCPM)
- UBA7: (group enriched, 105.1 nCPM)
- BORCS8: (cell type enhanced, 6.2 nCPM)
- RAB27B: (cell type enhanced, 933.4 nCPM)
- MGAT4B: (cell type enhanced, 18.5 nCPM)
- PTPN6: (cell type enhanced, 166.9 nCPM)
- BIN2: (cell type enhanced, 531.6 nCPM)
- BCL7B: (cell type enhanced, 148.4 nCPM)
- GIPC3: (group enriched, 24.7 nCPM)
- H1-4: (cell type enhanced, 105.1 nCPM)
- TFPT: (cell type enhanced, 61.8 nCPM)
- GMFG (glia maturation factor gamma): (cell type enhanced, 908.7 nCPM)
- TRAPPC1: (cell type enhanced, 302.9 nCPM)
- TM6SF1: (cell type enhanced, 105.1 nCPM)
- GUCY1B1 (guanylate cyclase 1 soluble subunit beta 1): (cell type enhanced, 717.1 nCPM)
- ASAP2: (cell type enhanced, 352.4 nCPM)
- CCNJ: (cell type enhanced, 43.3 nCPM)
- SEPTIN1: (cell type enhanced, 74.2 nCPM)
- COTL1: (cell type enhanced, 704.7 nCPM)
- TPM4: (cell type enhanced, 4036.6 nCPM)
- UBE2NL: (group enriched, 6.2 nCPM)
- FNDC10 (fibronectin type III domain containing 10): (cell type enhanced, 12.4 nCPM)
- TUBA1C: (cell type enhanced, 1285.8 nCPM)
- C16orf95 (chromosome 16 open reading frame 95): (cell type enhanced, 43.3 nCPM)
- EGFL7: (cell type enhanced, 160.7 nCPM)
- UBE2C: (cell type enhanced, 680.0 nCPM)
- GJA4 (gap junction protein alpha 4): (cell type enhanced, 55.6 nCPM)
- MYL6: (cell type enhanced, 10292.4 nCPM)
- ARPC5: (cell type enhanced, 2077.0 nCPM)
- PPP1R14A: (cell type enhanced, 1156.0 nCPM)
- STRN4: (cell type enhanced, 154.5 nCPM)
- ANGPTL6: (cell type enhanced, 6.2 nCPM)
- HEXIM1: (cell type enhanced, 315.3 nCPM)
- NT5M: (group enriched, 222.5 nCPM)
- GNAZ: (group enriched, 247.3 nCPM)
- ABRACL (ABRA C-terminal like): (cell type enhanced, 933.4 nCPM)
- ACOT2: (cell type enhanced, 37.1 nCPM)
- CSRP1: (cell type enhanced, 544.0 nCPM)
- SPNS3: (cell type enhanced, 49.5 nCPM)
- TK1: (cell type enhanced, 61.8 nCPM)
- TCEA2: (cell type enhanced, 197.8 nCPM)
- ZNF724: (cell type enhanced, 12.4 nCPM)
- H2BC13 (H2B clustered histone 13): (cell type enhanced, 6.2 nCPM)
- LDHA: (cell type enhanced, 68.0 nCPM)
- MTHFS: (cell type enhanced, 129.8 nCPM)
- CATSPER1: (cell type enhanced, 12.4 nCPM)
- MUTYH: (cell type enhanced, 6.2 nCPM)
- CD80: (cell type enhanced, 6.2 nCPM)
- SNAP23: (cell type enhanced, 500.7 nCPM)
- NCKIPSD (NCK interacting protein with SH3 domain): (cell type enhanced, 68.0 nCPM)
- RUFY4: (cell type enhanced, 12.4 nCPM)
- IFI27L2: (cell type enhanced, 513.1 nCPM)
- CD84: (cell type enhanced, 55.6 nCPM)
- ZNF572: (cell type enhanced, 6.2 nCPM)
- CENPV (centromere protein V): (cell type enhanced, 86.5 nCPM)
- DTD1: (cell type enhanced, 272.0 nCPM)
- GMPR: (cell type enhanced, 253.4 nCPM)
- TCF15: (cell type enhanced, 6.2 nCPM)
- NAT8B: (cell type enhanced, 98.9 nCPM)
- TMSB4X: (cell type enhanced, 73790.0 nCPM)
- RSPH14: (cell type enhanced, 68.0 nCPM)
- ZNF544: (cell type enhanced, 18.5 nCPM)
- SLFN12: (cell type enhanced, 30.9 nCPM)
- LAT: (cell type enhanced, 6.2 nCPM)
- G6PD: (cell type enhanced, 136.0 nCPM)
- UTS2: (cell type enhanced, 12.4 nCPM)
- CAMTA1: (cell type enhanced, 1075.6 nCPM)
- SLC37A1: (cell type enhanced, 210.2 nCPM)
- MPND: (cell type enhanced, 49.5 nCPM)
- CMTM3: (cell type enhanced, 117.5 nCPM)
- FAH: (cell type enhanced, 123.6 nCPM)
- YWHAH: (group enriched, 1013.8 nCPM)
- NCOA4: (cell type enhanced, 463.6 nCPM)
- COX17: (cell type enhanced, 698.5 nCPM)
- F2RL3: (group enriched, 61.8 nCPM)
- CFL1: (cell type enhanced, 2825.0 nCPM)
- EME1: (cell type enhanced, 12.4 nCPM)
- OST4: (cell type enhanced, 3195.9 nCPM)
- DOK2: (cell type enhanced, 123.6 nCPM)
- NAA10: (cell type enhanced, 92.7 nCPM)
- MAD2L1BP: (cell type enhanced, 55.6 nCPM)
- INO80B: (cell type enhanced, 6.2 nCPM)
- GPSM3: (cell type enhanced, 18.5 nCPM)
- RGS3: (cell type enhanced, 98.9 nCPM)
- UROD: (cell type enhanced, 426.5 nCPM)
- IGF2BP3: (cell type enhanced, 74.2 nCPM)
- TPRKB: (cell type enhanced, 216.4 nCPM)
- TGFB1I1: (cell type enhanced, 593.4 nCPM)
- UBE2F: (cell type enhanced, 61.8 nCPM)
- CAP1: (cell type enhanced, 933.4 nCPM)
- FKBP1B: (group enriched, 383.3 nCPM)
- OSGEP (O-sialoglycoprotein endopeptidase): (cell type enhanced, 136.0 nCPM)
- SSX2IP: (cell type enhanced, 216.4 nCPM)
- OR4D1: (cell type enhanced, 6.2 nCPM)
- MFSD2B (MFSD2 lysolipid transporter B, sphingolipid): (cell type enhanced, 43.3 nCPM)
- METTL27: (cell type enhanced, 49.5 nCPM)
- PTGES3L-AARSD1: (group enriched, 6.2 nCPM)
- GFI1B: (cell type enhanced, 327.6 nCPM)
- BACC1: (cell type enhanced, 6.2 nCPM)
- H2BC7: (cell type enhanced, 30.9 nCPM)
- RAB3C: (cell type enhanced, 241.1 nCPM)
- TCEAL8: (cell type enhanced, 358.5 nCPM)
- TPM1: (cell type enhanced, 1947.2 nCPM)
- CCND3: (cell type enhanced, 1038.5 nCPM)
- LYPLA2: (cell type enhanced, 74.2 nCPM)
- FERMT3: (group enriched, 2225.4 nCPM)
- ACTG1: (cell type enhanced, 5705.6 nCPM)
- ABHD17A: (cell type enhanced, 160.7 nCPM)
- PSTPIP2: (cell type enhanced, 408.0 nCPM)
- MCM10: (cell type enhanced, 18.5 nCPM)
- TUBA1B: (cell type enhanced, 2862.1 nCPM)
- TMA16: (cell type enhanced, 160.7 nCPM)
- H4C4 (H4 clustered histone 4): (cell type enhanced, 12.4 nCPM)
- WDR1: (cell type enhanced, 649.1 nCPM)
- GCSAML: (cell type enhanced, 117.5 nCPM)
- BDNF: (cell type enhanced, 37.1 nCPM)
- DUSP7 (dual specificity phosphatase 7): (cell type enhanced, 49.5 nCPM)
- CNN2: (cell type enhanced, 476.0 nCPM)
